Organism: Homo sapiens
Source: miEAA, NPInter mature

microRNAs (2):
hsa-miR-141-3p, hsa-miR-200a-5p

microRNA set: TK2
